Organism: Homo sapiens
Source: miEAA, GO Annotations indirect mature

microRNAs (33):
- hsa-miR-6791-3p
- hsa-miR-30a-5p
- hsa-miR-660-3p
- hsa-miR-23a-5p
- hsa-miR-17-5p
- hsa-miR-25-3p
- hsa-miR-6852-5p
- hsa-miR-34a-5p
- hsa-miR-30c-5p
- hsa-miR-93-5p
- hsa-miR-6829-3p
- hsa-miR-20a-5p
- hsa-miR-20b-5p
- hsa-miR-1976
- hsa-miR-30d-5p
- hsa-miR-6783-3p
- hsa-miR-4279
- hsa-miR-23b-5p
- hsa-miR-6727-3p
- hsa-miR-939-3p
- hsa-miR-19b-3p
- hsa-miR-4722-3p
- hsa-miR-6742-3p
- hsa-miR-498-5p
- hsa-miR-6778-3p
- hsa-miR-30b-5p
- hsa-miR-1343-3p
- hsa-miR-519d-3p
- hsa-miR-30e-5p
- hsa-miR-6747-3p
- hsa-miR-335-5p
- hsa-miR-106b-5p
- hsa-miR-5585-3p

microRNA set: sodium:bicarbonate symporter activity (GO:0008510)
